plasma membrane selenite transport
Canis lupus familiaris, Gene Ontology annotations

The directed movement of inorganic selenite (HSeO3-1 at physiological pH) across a plasma membrane.

Identifier: GO:0097080
Synonyms: plasma membrane hydrogenselenite transport
Parent terms: is a transmembrane transport
Aspect: biological process
Evidence codes: IEA electronic annotation

Genes annotated directly (1):
- SLC39A8 (solute carrier family 39 member 8): involved in, IEA
